Structure: int3V
Species: Caenorhabditis elegans
Database: WormBase anatomy annotations
Description: Intestinal cell
Identifier: WBbt:0004359
Parent terms: is a intestinal cell

Genes expressed here (9):
- cpr-1 (Gut-specific cysteine proteinase): WBPaper00003232
- rpl-5 (Large ribosomal subunit protein uL18): WBPaper00005281
- cln-3.1 (Battenin): WBPaper00027030
- odd-1 (Protein odd-skipped-related 1)
- hcp-3 (Histone H3-like centromeric protein hcp-3): uncertain, WBPaper00005281
- nhr-79 (Nuclear hormone receptor family member nhr-79;Nuclear receptor domain-containing protein): WBPaper00005281
- srh-2 (G protein-coupled receptor;Serpentine Receptor, class H): WBPaper00002197
- elt-2 (Transcription factor elt-2): WBPaper00003129
- F53H8.3 (Major facilitator superfamily (MFS) profile domain-containing protein): WBPaper00005281

Genes expressed here: WBPaper00040986 (6):
- ceh-21 (Homeobox protein ceh-21)
- ges-1 (Gut esterase 1)
- lin-26 (Transcription factor lin-26)
- R144.3 (C2H2-type domain-containing protein)
- sup-37 (C2H2-type domain-containing protein)
- swsn-7 (ARID domain-containing protein;SWI/SNF chromatin remodeling complex subunit swsn-7)
